C-8 sterol isomerase activity
Candida albicans SC5314, Gene Ontology annotations

Catalysis of the reaction: fecosterol = episterol.

Identifier: GO:0000247
Synonyms: delta-8-delta-7 sterol isomerase activity
Parent terms: is a intramolecular oxidoreductase activity, transposing C=C bonds
Aspect: molecular function
Evidence codes: IBA biological aspect of ancestor; IGI genetic interaction; IMP mutant phenotype

Genes annotated directly (1):
- ERG2 (C-8 sterol isomerase): enables, IMP PMID:15473366; IGI with SGD:S000004815 PMID:15473366; IBA
